# degenerative myopia

Organism: Rattus norvegicus
Source: Alliance of Genome Resources disease annotations
Evidence codes: IEA electronic annotation

Excessive axial myopia associated with complications (especially posterior staphyloma and CHOROIDAL NEOVASCULARIZATION) that can lead to BLINDNESS.

Associated genes (3):
- RT1-B (RT1 class II, locus B): implicated via orthology, IEA based on HLA-DQB1 (Hsa)
- Lrp2 (LDL receptor related protein 2): implicated via orthology, IEA based on Lrp2 (Mmu)
- RT1-Bb (RT1 class II, locus Bb): implicated via orthology, IEA based on HLA-DQB1 (Hsa)

Identifier: DOID:11829
Synonyms: degenerative myopias; Pathological Myopia; Pathological Myopias; progressive high (degenerative) myopia; progressive high myopia; Progressive Myopia
Parent terms: is a myopia; is a eye degenerative disease
